xyloglucan-specific endo-beta-1,4-glucanase activity
Arabidopsis thaliana, Gene Ontology annotations

Catalysis of the reaction: xyloglucan + H2O = xyloglucan oligosaccharides. This reaction is the endohydrolysis of (1->4)-beta-D-glucosidic linkages in xyloglucan.

Identifier: GO:0033946
Parent terms: is a beta-glucanase activity
Aspect: molecular function
Evidence codes: EXP inferred from experiment; IDA direct assay; IEA electronic annotation

Genes annotated directly (2):
- XTH31 (xyloglucan endo-transglycosylase-related 8): enables, IDA PMID:23104861; EXP PMID:25446234; IEA
- XTH15 (xyloglucan endotransglucosylase/hydrolase 15): enables, EXP PMID:25446234; IEA

Shown not to apply (5):
- XTH19 (xyloglucan endotransglucosylase/hydrolase 19): enables, IDA PMID:20732879
- XTH17 (xyloglucan endotransglucosylase/hydrolase 17): enables, IDA PMID:20732879
- XTH18 (xyloglucan endotransglucosylase/hydrolase 18): enables, IDA PMID:20732879
- XTH12 (xyloglucan endotransglucosylase/hydrolase 12): enables, IDA PMID:20732879
- XTH13 (xyloglucan endotransglucosylase/hydrolase 13): enables, IDA PMID:20732879
